# tRNA (guanine(26)-N2)-dimethyltransferase activity

Organism: Caenorhabditis elegans
Source: Gene Ontology annotations
Aspect: molecular function
Evidence codes: IBA biological aspect of ancestor; IEA electronic annotation

Catalysis of the reaction:guanosine(26) in tRNA + 2 S-adenosyl-L-methionine = 2 H+ + N(2)-dimethylguanosine(26) in tRNA + 2 S-adenosyl-L-homocysteine.

Genes annotated directly (1):
- trm-1 (tRNA (guanine(26)-N(2))-dimethyltransferase): enables, IEA; IBA

Identifier: GO:0160104
Synonyms: tRNA (guanine(26)-N(2))-dimethyltransferase activity; tRNA (guanosine(26)-N(2))-dimethyltransferase activity; tRNA (m(2)2G26)dimethyltransferase
Parent terms: is a N-methyltransferase activity; is a tRNA (guanine) methyltransferase activity
